Organism: Homo sapiens
Source: Orphanet rare diseases and associated genes

Associated genes (1):
- KDM5C (lysine demethylase 5C): disease-causing germline mutation(s), PMID:15586325

Disease: KDM5C-related syndromic X-linked intellectual disability
A rare multiple congenital anomalies/dysmorphic syndrome characterized by mild to severe intellectual deficit associated with variable clinical manifestations including spasticity, cryptorchidism, maxillary hypoplasia, alopecia areata, epilepsy, short stature, impaired speech, and behavioral problems.
Identifier: ORPHA:85279
Parent terms: is a Multiple congenital anomalies/dysmorphic syndrome-intellectual disability; is a Monogenic disease with epilepsy; is a Genetic multiple congenital anomalies/dysmorphic syndrome-intellectual disability
